# SLC13A4

Organism: Homo sapiens
Source: miEAA, miRTarBase mature

microRNAs (11):
hsa-miR-145-3p, hsa-miR-17-3p, hsa-miR-26b-5p, hsa-miR-3074-5p, hsa-miR-335-5p, hsa-miR-3614-5p, hsa-miR-6134, hsa-miR-6500-3p, hsa-miR-6815-5p, hsa-miR-6865-5p, hsa-miR-7854-3p
